Gene list: muscle cell projection
Species: Homo sapiens
Database: Harmonizome dataset COMPARTMENTS Text-mining Protein Localization Evidence Scores
Description: A prolongation or process extending from a muscle cell. A muscle cell is a mature contractile cell, commonly known as a myocyte. This cell has as part of its cytoplasm myofibrils organized in various patterns. (Gene Ontology, GO_0036194)
Set type: cellular component
Association: protein-cellular component associations from automated text-mining of biomedical literature
Measurement: association by text-mining

Genes (13):
- ADAMTSL1 (ADAMTS like 1)
- AQR (aquarius intron-binding spliceosomal factor)
- PRB3 (proline rich protein BstNI subfamily 3)
- CTNND1 (catenin delta 1)
- RAB2A (RAB2A, member RAS oncogene family)
- GHRL (ghrelin and obestatin prepropeptide)
- LAMB2 (laminin subunit beta 2)
- TTR (transthyretin)
- ALB (albumin)
- GRB2 (growth factor receptor bound protein 2)
- IGFBP3 (insulin like growth factor binding protein 3)
- CHAT (choline O-acetyltransferase)
- HBA2 (hemoglobin subunit alpha 2)
